Organism: Drosophila melanogaster
Source: FlyEnrichr library GO Molecular Function 2018
Set type: genes annotated to a Gene Ontology molecular function

Genes (60):
- Grd (Glycine receptor)
- Ir100a (Ionotropic receptor 100a)
- Ir10a (Ionotropic receptor 10a)
- Ir11a (Ionotropic receptor 11a)
- Ir20a (Ionotropic receptor 20a)
- Ir21a (Ionotropic receptor 21a)
- Ir25a (Ionotropic receptor 25a)
- Ir31a (Ionotropic receptor 31a)
- Ir40a (Ionotropic receptor 40a)
- Ir41a (Ionotropic receptor 41a)
- Ir47a (Ionotropic receptor 47a)
- Ir48b (Ionotropic receptor 48b)
- Ir48c (Ionotropic receptor 48c)
- Ir51b (Ionotropic receptor 51b)
- Ir52a (Ionotropic receptor 52a)
- Ir52b (Ionotropic receptor 52b)
- Ir52c (Ionotropic receptor 52c)
- Ir52d (Ionotropic receptor 52d)
- Ir54a (Ionotropic receptor 54a)
- Ir56a (Ionotropic receptor 56a)
- Ir56b (Ionotropic receptor 56b)
- Ir56c (Ionotropic receptor 56c)
- Ir56d (Ionotropic receptor 56d)
- Ir60a (Ionotropic receptor 60a)
- Ir60b (Ionotropic receptor 60b)
- Ir60d (Ionotropic receptor 60d)
- Ir60e (Ionotropic receptor 60e)
- Ir62a (Ionotropic receptor 62a)
- Ir64a (Ionotropic receptor 64a)
- Ir67a (Ionotropic receptor 67a)
- Ir67b (Ionotropic receptor 67b)
- Ir67c (Ionotropic receptor 67c)
- Ir68a (Ionotropic receptor 68a)
- Ir68b (Ionotropic receptor 68b)
- Ir75a (Ionotropic receptor 75a)
- Ir75b (Ionotropic receptor 75b)
- Ir75c (Ionotropic receptor 75c)
- Ir75d (Ionotropic receptor 75d)
- Ir76a (Ionotropic receptor 76a)
- Ir76b (Ionotropic receptor 76b)
- Ir7a (Ionotropic receptor 7a)
- Ir7b (Ionotropic receptor 7b)
- Ir7c (Ionotropic receptor 7c)
- Ir7d (Ionotropic receptor 7d)
- Ir7e (Ionotropic receptor 7e)
- Ir7f (Ionotropic receptor 7f)
- Ir7g (Ionotropic receptor 7g)
- Ir85a (Ionotropic receptor 85a)
- Ir87a (Ionotropic receptor 87a)
- Ir8a (Ionotropic receptor 8a)
- Ir93a (Ionotropic receptor 93a)
- Ir94a (Ionotropic receptor 94a)
- Ir94b (Ionotropic receptor 94b)
- Ir94c (Ionotropic receptor 94c)
- Ir94d (Ionotropic receptor 94d)
- Ir94e (Ionotropic receptor 94e)
- Ir94f (Ionotropic receptor 94f)
- Ir94g (Ionotropic receptor 94g)
- Ir94h (Ionotropic receptor 94h)
- TrpA1 (Transient receptor potential cation channel A1)

Gene list: ligand-gated channel activity (GO:0022834)
